# SR786 HAEMATOPOIETIC AND LYMPHOID TISSUE

Organism: Homo sapiens
Source: Enrichr library Cancer Cell Line Encyclopedia
Set type: genes highly expressed in a cancer cell line relative to other lines
Resource: https://portals.broadinstitute.org/ccle/home

Genes (309):
SPNS3, HLX, MAPK11, PCNX1, GZMA, SOCS3, SHOC1, FLRT1, LOC100506834, MCTP2, LOC100507364, ANKRD19P, MYO1G, RAB3GAP1, TMC1, IL26, CEP68, RAET1E, RUBCNL, ZNF80, ITK, GABPB1, PDE4D, TPRG1, TPO,
IL2RA, RNF213, PGS1, CMAHP, ACAP1, LOC100506546, GTSF1L, SLC26A4, TIGIT, CYBC1, NIT1, GK, CD226, OLIG3, LOC401320, OSM, ENKUR, PPIEL, CASC15, FBXL14, MC1R, TMPRSS11D, CYTH4, XRRA1, LOC100128909,
HAVCR2, USP32, IL2RB, IFNL1, SEC31B, LOC100507390, INTS10, TRPM8, ALDH8A1, LOC284576, PRF1, LOC100506582, NADSYN1, SH2D2A, AAK1, ZC3H6, LOC100506245, SH2D1B, C1RL-AS1, ARSG, REM2, MTMR7, SP140, ASB14, ATAD2B,
SLC22A1, FOXP2, GNRH1, DTHD1, CALHM1, CHSY1, LOC100507162, FYCO1, KIR2DL4, FAN1, UQCC1, ZAP70, MGC12916, ZNF81, LOC100130357, NOD2, CARS1, MYPN, EML5, TRAV30, CAMTA2, LOC284561, SOS2, VPS8, TM6SF1,
PLD1, LINS1, IL1RAP, FUT7, CYTIP, CACNA2D4, IL10, ESYT2, GUCA1B, MYBPC2, ZNRF1, HCK, TARS3, TIMP4, GPR132, RCAN2, SOCS1, KRTAP2-4, NME9, TNFRSF4, SLC25A18, GZMB, FAM50B, TMOD4, POLR2J4,
CACNA2D3, ZNF410, SBNO2, CSGALNACT2, CSRNP1, GPRIN3, IL22RA2, ACOT12, PIKFYVE, ICOS, LOC100130111, ACKR5, LY86-AS1, HLA-DQA1, UTS2B, TMEM163, LOC100506530, RORC, CD93, HTRA3, C1orf94, COL4A3, LOC100506622, FMNL1, PTPRC,
SNX20, LOC100506189, GPR34, PSTPIP1, FASLG, ALK, NINJ2, HDC, ADPRH, GCNA, LOC647323, ERI1, SNTG2, LINC02693, DMRT1, GPR183, ZNF333, TEX19, ACTR2, TRPC4AP, ARID5A, STRIP2, CXCR3, SMG6, COL4A4,
TDRD9, NAPSA, ZBTB46, SPATA41, PABIR3, N4BP2L2-IT2, IL31RA, ERCC6L2, CAPS2, STAT1, RASA2, CXXC1P1, SMYD3, ENPP1, SERPINA1, TSHZ2, IL23R, TMEM260, GAS1, SAMD10, RHOXF1, FAM161B, LOC100289187, ALB, EOMES,
ZNF460, ROR2, MTMR3, XK, TIPRL, BATF3, NLRP7, ATP8B4, KIR3DL1, FRMD4B, STX11, IRF5, SMIM43, GPR65, CD247, H6PD, LINC00520, LOC100505500, MBP, THPO, CD300C, SYTL3, POMC, NPHP4, JAK3,
ITGAX, LETM2, NFIL3, LEMD1, RORB, KIF25, FOSL2, MTMR6, NKG7, HDAC4, ERC2-IT1, PPP1R10, CLEC4F, RFPL1S, TYW5, LOC100129250, C20orf204, LOC100129104, LAIR1, NCR1, LOC154092, CCDC125, CTSW, PCBP3, PDE4DIP,
RGL4, OR2L2, ADAMTSL4, ZFYVE28, EGFEM1P, GPR68, OLAH, GALM, SEPTIN7P2, KIRREL2, KBTBD11, TRMT9B, SLC5A7, UCN, CCNA1, LPAL2, LINC01588, SLA, ERMN, HCST, ERC2, CD3D, CST7, DPY19L1P1, GTPBP2,
IL36R, IRF4, PALM2AKAP2, KIR3DL2, ALLC, TENT5C, LOC100506504, MMP20, MEI1, LINC00477, CCDC169, LOC374443, ABCC9, NDST2, LOC284751, EXOC2, TUBE1, PPCDC, LINC01512, TRDN, CD4, SOX30, LINC00184, CSMD2, KSR1,
OR2L13, LOC731424, FIGLA, LOC100130691, QSOX2, TNFRSF8, LOC286002, STX16, EXOC8
